GO term: L-cystine transmembrane transporter activity
Species: Candida tropicalis MYA-3404
Database: Gene Ontology annotations
Description: Enables the transfer of L-cystine from one side of a membrane to the other.
Identifier: GO:0015184
Parent terms: is a sulfur amino acid transmembrane transporter activity; is a L-amino acid transmembrane transporter activity; is a modified amino acid transmembrane transporter activity
Aspect: molecular function
Evidence codes: IEA electronic annotation

Genes annotated directly (1):
- ALP1 (Alp1p): enables, IEA
